Organism: Homo sapiens
Source: Harmonizome dataset HMDB Metabolites of Enzymes
Set type: metabolite
Association: protein-metabolite associations by manual literature curation
Measurement: association by literature curation

Genes (34):
CD36, LIPF, LIPA, CES1, PLB1, MOGAT2, APOB, APOA4, LIPE, PNPLA3, CEL, CPT1B, LIPG, PNLIPRP1, MOGAT3, DGAT1, APOC3, SLC27A1, MGLL, PNLIPRP2, P4HB, APOE, CPT2, MTTP, DGAT2,
LIPC, APOA5, CPT1A, CETP, APOA1, PNPLA4, PNLIP, MOGAT1, LPL

Set: TG(16:1(9Z)/18:4(6Z,9Z,12Z,15Z)/20:3n6)
Link: http://www.hmdb.ca/metabolites/HMDB48951
